# TGF-beta signaling pathway

Organism: Homo sapiens
Source: PANTHER Pathway, Enrichment Map gene sets

Genes (85):
- ACVR1 (activin A receptor type 1)
- ACVR1B (activin A receptor type 1B)
- ACVR1C (activin A receptor type 1C)
- ACVR2A (activin A receptor type 2A)
- ACVR2B (activin A receptor type 2B)
- ACVRL1 (activin A receptor like type 1)
- AMHR2 (anti-Mullerian hormone receptor type 2)
- ATF2 (activating transcription factor 2)
- BMP1 (bone morphogenetic protein 1)
- BMP10 (bone morphogenetic protein 10)
- BMP15 (bone morphogenetic protein 15)
- BMP2 (bone morphogenetic protein 2)
- BMP3 (bone morphogenetic protein 3)
- BMP4 (bone morphogenetic protein 4)
- BMP5 (bone morphogenetic protein 5)
- BMP6 (bone morphogenetic protein 6)
- BMP7 (bone morphogenetic protein 7)
- BMP8A (bone morphogenetic protein 8a)
- BMP8B (bone morphogenetic protein 8b)
- BMPR1A (bone morphogenetic protein receptor type 1A)
- BMPR1B (bone morphogenetic protein receptor type 1B)
- BMPR2 (bone morphogenetic protein receptor type 2)
- CITED1 (Cbp/p300 interacting transactivator with ED-rich tail 1)
- CITED2 (Cbp/p300 interacting transactivator with ED-rich tail 2)
- CREBBP (CREB binding lysine acetyltransferase)
- DCP1B (decapping mRNA 1B)
- EP300 (EP300 lysine acetyltransferase)
- FOSL1 (FOS like 1, AP-1 transcription factor subunit)
- FOXH1 (forkhead box H1)
- GDF1 (growth differentiation factor 1)
- GDF10 (growth differentiation factor 10)
- GDF11 (growth differentiation factor 11)
- GDF15 (growth differentiation factor 15)
- GDF2 (growth differentiation factor 2)
- GDF3 (growth differentiation factor 3)
- GDF5 (growth differentiation factor 5)
- GDF6 (growth differentiation factor 6)
- GDF7 (growth differentiation factor 7)
- GDF9 (growth differentiation factor 9)
- GDNF (glial cell derived neurotrophic factor)
- HRAS (HRas proto-oncogene, GTPase)
- INHBA (inhibin subunit beta A)
- INHBB (inhibin subunit beta B)
- INHBC (inhibin subunit beta C)
- INHBE (inhibin subunit beta E)
- JUN (Jun proto-oncogene, AP-1 transcription factor subunit)
- JUNB (JunB proto-oncogene, AP-1 transcription factor subunit)
- JUND (JunD proto-oncogene, AP-1 transcription factor subunit)
- LEFTY1 (left-right determination factor 1)
- LEFTY2 (left-right determination factor 2)
- MAP3K7 (mitogen-activated protein kinase kinase kinase 7)
- MAP3K7CL (MAP3K7 C-terminal like)
- MAPK1 (mitogen-activated protein kinase 1)
- MAPK10 (mitogen-activated protein kinase 10)
- MAPK11 (mitogen-activated protein kinase 11)
- MAPK12 (mitogen-activated protein kinase 12)
- MAPK13 (mitogen-activated protein kinase 13)
- MAPK14 (mitogen-activated protein kinase 14)
- MAPK3 (mitogen-activated protein kinase 3)
- MAPK8 (mitogen-activated protein kinase 8)
- MAPK9 (mitogen-activated protein kinase 9)
- MSTN (myostatin)
- NODAL (nodal growth differentiation factor)
- NRAS (NRAS proto-oncogene, GTPase)
- RRAS (RAS related)
- SKI (SKI proto-oncogene)
- SKIL (SKI like proto-oncogene)
- SMAD1 (SMAD family member 1)
- SMAD2 (SMAD family member 2)
- SMAD3 (SMAD family member 3)
- SMAD4 (SMAD family member 4)
- SMAD5 (SMAD family member 5)
- SMAD6 (SMAD family member 6)
- SMAD7 (SMAD family member 7)
- SMAD9 (SMAD family member 9)
- SMURF1 (SMAD specific E3 ubiquitin protein ligase 1)
- SMURF2 (SMAD specific E3 ubiquitin protein ligase 2)
- SNIP1 (Smad nuclear interacting protein 1)
- TAB1 (TGF-beta activated kinase 1 (MAP3K7) binding protein 1)
- TGFB2 (transforming growth factor beta 2)
- TGFB3 (transforming growth factor beta 3)
- TGFBR1 (transforming growth factor beta receptor 1)
- TGFBR2 (transforming growth factor beta receptor 2)
- TLL1 (tolloid like 1)
- TLL2 (tolloid like 2)

Identifier: P00052
